Gene list: ectodermal placode formation (GO:0060788)
Species: Danio rerio
Database: FishEnrichr library GO Biological Process GeneRIF Predicted zscore
Set type: genes predicted for the term from their co-expression with genes already linked to it

Genes (104):
krt8 cdx4 alcamb actl6a msgn1 tfap2a net1 gpc4 ajuba dhfr id1 cd2ap ybx1 smarca4a fzd7a nkx2.7 cyp2aa9 rax gli2a fbl smo serpinh1b dlx2a pcsk5a hspb1
kremen1 lum myf5 gli2b grhl1 arf1 utp25 nucleolin sec31a dld selenoh cemip2 gsc foxi1 tp63 lama1 cyp26a1 slc16a1b pard6gb bmp2a her8a ephb4b fgfr1a frem1b fgf24
olig4 hoxb1a cfl1l sae1 wnt5b sox21a col18a1a hmcn2 ewsr1a fgf3 lft2 akap12b pcdh18b aqp3a sp9 cyp26c1 hes1 lamb1a e2f7 dpy30 greb1 yap1 lft1 osr1 wnt3a
crabp2a sox32 efnb2b nog1 ssrp1a plod1a crabp2b inppl1a jupa pes1 ism1 gar1 cers2b igf2bp1 snai1a cdkn1ca creb3l2 dlx5a selenon wls rbm24a sfrp1a meox1 her1 hes3
vangl2 dlx3b hoxd4a twist3
